Nicotinamide N-methyltransferase-like
Homo sapiens, Harmonizome dataset InterPro Predicted Protein Domain Annotations

Link: https://www.ebi.ac.uk/interpro/entry/IPR019410
Set type: protein domain
Association: protein-protein domain associations by sequence similarity to domain signatures
Measurement: association by computational motif search

Genes (11):
- METTL23 (methyltransferase 23, arginine)
- FAM86B2 (family with sequence similarity 86 member B2)
- METTL18 (methyltransferase 18, RPL3 N3(tau)-histidine)
- METTL22 (methyltransferase 22, Kin17 lysine)
- FAM86B1 (family with sequence similarity 86 member B1 (gene/pseudogene))
- METTL21A (methyltransferase 21A, HSPA lysine)
- METTL21C (methyltransferase 21C, AARS1 lysine)
- VCPKMT (valosin containing protein lysine methyltransferase)
- CAMKMT (calmodulin-lysine N-methyltransferase)
- EEF1AKMT3 (EEF1A lysine methyltransferase 3)
- EEF2KMT (eukaryotic elongation factor 2 lysine methyltransferase)
